Disease: congenital muscular dystrophy-dystroglycanopathy type A13
Species: Caenorhabditis elegans
Database: Alliance of Genome Resources disease annotations
Description: A congenital muscular dystrophy-dystroglycanopathy type A that has material basis in homozygous or compound heterozygous mutation in B4GAT1 on 11q13.2.
Identifier: DOID:0111238
Synonyms: congenital muscular dystrophy-dystroglycanopathy with brain and eye anomalies type A13; MDDGA13; muscular dystrophy-dystroglycanopathy (congenital with brain and eye anomalies), Type A, 13; Walker-Warburg syndrome or muscle-eye-brain disease, B3GNT1-related; Walker-Warburg syndrome or muscle-eye-brain disease, B4GAT1-related; Walker-Warburg syndrome or muscle-eye-brain disease, B4GNT1-related
Parent terms: is a congenital muscular dystrophy-dystroglycanopathy type A
Evidence codes: IEA electronic annotation

Associated genes (8):
- bgnt-1.1 (I-beta-1,3-N-acetylglucosaminyltransferase): implicated via orthology, IEA based on B4GAT1 (Hsa)
- bgnt-1.2 (B3GNT1, Beta-1,3-N-acetylGucosamiNylTransferase 1, homolog): implicated via orthology, IEA based on B4GAT1 (Hsa)
- bgnt-1.3 (B3GNT1, Beta-1,3-N-acetylGucosamiNylTransferase 1, homolog): implicated via orthology, IEA based on B4GAT1 (Hsa)
- bgnt-1.4 (B3GNT1, Beta-1,3-N-acetylGucosamiNylTransferase 1, homolog;Glyco_trans_2-like domain-containing protein): implicated via orthology, IEA based on B4GAT1 (Hsa)
- bgnt-1.5 (B3GNT1, Beta-1,3-N-acetylGucosamiNylTransferase 1, homolog): implicated via orthology, IEA based on B4GAT1 (Hsa)
- bgnt-1.6 (B3GNT1, Beta-1,3-N-acetylGucosamiNylTransferase 1, homolog): implicated via orthology, IEA based on B4GAT1 (Hsa)
- bgnt-1.7 (B3GNT1, Beta-1,3-N-acetylGucosamiNylTransferase 1, homolog): implicated via orthology, IEA based on B4GAT1 (Hsa)
- bgnt-1.8 (B3GNT1, Beta-1,3-N-acetylGucosamiNylTransferase 1, homolog): implicated via orthology, IEA based on B4GAT1 (Hsa)
